Disease: retinitis pigmentosa 49
Species: Danio rerio
Database: Alliance of Genome Resources disease annotations
Description: A retinitis pigmentosa that has material basis in mutation in the CNGA1 gene on chromosome 4p12.
Identifier: DOID:0110377
Synonyms: CNGA1-RELATED RETINOPATHY; progressive retinal atrophy, CNGA1-related; progressive retinal atrophy, due to CNGA1; RP49
Parent terms: is a retinitis pigmentosa
Evidence codes: IEA electronic annotation

Associated genes (2):
- cnga1b (cyclic nucleotide gated channel subunit alpha 1b): implicated via orthology, IEA based on CNGA1 (Hsa), Cnga1 (Mmu)
- cnga1a (cyclic nucleotide gated channel subunit alpha 1a): implicated via orthology, IEA based on CNGA1 (Hsa), Cnga1 (Mmu)
